Organism: Homo sapiens
Source: Harmonizome dataset Klijn et al., Nat. Biotechnol., 2015 Cell Line Gene Expression Profiles
Set type: cell line
Association: gene-cell line associations by differential expression of gene across cell lines
Measurement: gene expression by RNA-seq

High expression (775):
DNM3 PDE4D CDK17 MICU1 MRAP CSTF2 GRAMD1B LRP11 REXO2 PSMC6 FAM107B PTPMT1 TMOD3 PPP2R1B MORC4 SIK1 STYX RAET1G STARD4 TMEM245 ZSCAN16-AS1 IFITM3 ABCG2 RAB10 USP28
NPAS2 AMDHD1 TAF1L RBM7 PDE8B LIMCH1 PTP4A2 MMACHC PDE8A KBTBD4 ALG9 PPARD KIF18A SNPH PRDX1 PPP5C SLC38A2 PGD AP2S1 GLA CNEP1R1 TEAD1 ARL3 CTNNAL1 AP1S3
PRKAB1 FRMD3 SNX6 LTA4H ASCC1 CDC25C ENO1 BRD7 GLRX GOLM2 EML4 ATF1 WASHC4 SLCO4A1 GCLC IFITM1 TMEM220 LRRC37BP1 SLCO4A1-AS1 MALAT1 MIR4775 ENO3 SYTL4 CMIP SIK2
PSMC3 PSMA6 RPL13AP20 TALDO1 CFL2 TSC22D1 ARHGAP18 RBMS2 SKP1P2 SYTL3 CEP20 URB1 GNB5 SOD1 BORCS7-ASMT NQO2 SMIM3 MKLN1 MYO5C GNPNAT1 LOC341056 SLC2A12 RAET1E-AS1 NDUFS3 AP4B1
SLC16A6 FBXO33 LOC100128077 VPS29 TMEM222 KAT5 IFITM2 NQO1 CYP2S1 IFNGR1 CD14 SNRNP27 AP4B1-AS1 AZIN2 LEO1 DYNLT1 STARD4-AS1 SCP2 CCNYL1 LOC100132272 CDC50A TPX2 PON2 CYB5B IFI27L1
KRT10-AS1 VRK2 CTPS1 MCU NBDY TBC1D19 ERO1A MAPK1IP1L ITPR1 AS3MT ST3GAL5 SAT1 RIN3 HINT1 TSPAN4 RNU7-1 CLU CTDSP1 SEMA3F TGFBR3 TRIP11 CZIB EAPP CNOT8 CABYR
C5orf24 COA8 ZNF143 SAE1 MIR3656 ABCC1 PTGR1 PPP2R3C METTL9 NRDE2 PTPRJ DNAJB4 HM13 CDC42BPA ARL13A ECI1 NT5DC1 FANCL IQSEC2 RNF25 FUCA2 LOC100506730 ZMYND11 TCTN3 CCDC77
TFPI SERPINB6 SCAMP4 SERPINB9 BCAR3 GSEC FERMT2 FADS1 CAST NEBL PC CSTB KMT5A STXBP5 TENT5A ATF7 FAM177A1 MFF FKBP7 TAF12 NR4A2 SPPL2A CLPTM1 ADGRG6 CFB
TTC9C BDNF LOC100652999 PACS1 NKD1 PITX1 ITGA1 AGPAT3 SLC2A3 PSMA1 TMEM41B FAXDC2 CHAF1B TRMT11 FAAHP1 HADHA KYAT1 ARPP19 ACP2 PBK PARK7 TXN LOC100129046 AGFG2 TRAPPC4
NOTUM MGAT5 BABAM2 IER3 SRP54 NFKBIA FKBP2 BMERB1 STAM MAPK6 MAPK8 MIGA1 LOC283588 NDUFB1 NOMO1 IRAK2 FAM114A1 SGTB DNAJC12 FNBP1L ANKRD13C-DT BDNF-AS GOSR1 MICA S100A4
LMBR1 TVP23C TNS2 ABCC2 AHI1 CD99 BCL3 XPR1 LARP4B VSIG10L SPTSSA SPATS2 MMD LOC100132240 WFDC21P CA12 KIFBP UBE2B TLR6 SCG2 INO80C CHST15 MIR3198-2 FUCA1 RNF5P1
CEBPZOS SLC2A8 COPB1 CDC42EP2 PTTG1 ID1 STPG1 BLVRA ME1 RAB27B MED19 CATSPERH CEP57L1 RFK HSF2BP PBX1 TNS4 CLVS1 MCCD1 RNASEK RMDN2 NEDD8 BPNT1 PDE4B STAMBPL1
CUTC PHF20 MLLT11 HSP90AA4P TMEM35B IDI2-AS1 RASL11A USP12 BORCS7 AVPI1 NEDD8-MDP1 VWA5A ZSCAN31 DPY30 TXNDC12 SMIM7 ITGA10 BAZ1A LITATS1 RWDD1 MAP3K2 IBTK XRCC5 FNDC3A IARS2
GLCE TTK SARNP SANBR TNFRSF1A HACD1 MYO1F FAM171B PLAUR NMNAT1 XPA PHACTR4 TMEM17 SPG21 XTBD1 MMADHC HYAL1 PNKD NUDC FTL RBFOX3 RTCA NME7 FCHO2 NMB
TRABD2A SDHAF4 RNFT2 TIMP1 TRIM6-TRIM34 LYSMD2 PTPRE ERCC3 SPOCK2 IDI1 PRSS23 EMP3 ASPH PIGB SKIDA1 PAFAH2 WHAMMP3 RUFY1 SSB PCBD2 AP3B1 HDAC4 ZWINT SGK1 AKR1A1
ARCN1 MID1 EGF XKR8 MIR1909 CATSPER3 PLEKHA3 DENND10P1 CHMP1B CPS1 DEMA1 ESCO2 TIRAP CDC42BPB KDELR1 MRPL33 TM4SF1 ZNF487 ZFYVE19 BABAM2-AS1 CISD1 VPS11 IL10RB KIF20A IFIT2
ATP1B1 IFI6 PARD3B PLEKHG2 GDI2 NUSAP1 PRDX3 HEATR5A RNF214 NAMPT SGMS1 INTS4 ARRDC2 SPAG7 TTC23 RNF145 ID3 PAPPA KIF20B RBKS NOX1 ZKSCAN3 SVBP PRMT7 HYPK
SNRPG STIM2 CFAP298 TBPL1 CCDC9 GABPA USP6NL G6PD EMC7 MED18 PFKP ZUP1 CREM TMEM131 CDRT4 DCLRE1A PICALM STK38 TVP23C-CDRT4 DSTNP2 TRIM6 KIAA1549 APOO IDE WWOX
WHAMMP1 UGDH NOMO3 SWI5 RUMY2 CLIC2 FOSL2 CFAP36 OAS1 CGAS PGM2L1 SEPSECS-DT SLU7 ANTXR1 SLC17A5 ITGB3BP IFIT1 DPAGT1 NUP160 RILPL2 EPHX1 SKIC8 ATOH8 RHOV FLNB-AS1
KIAA0319 SLK SULT1A3 NIF3L1 YBEY BSG AKR1C3 ELP1 JAKMIP3 PRXL2A PHF10 CCDC82 TSTD3P TBCA GSR TRIM23 CELA2B PLP2 EXOC6 IGFBP4 TNFAIP2 HADHB CRYZL1 PCMT1 SH3KBP1
POLR2L GCLM ZW10 CLIP1 APIP RP2 PRDM1 PRORP PCLAF INF2 NRM ZNF286A CSGALNACT1 RPH3AL PTRHD1 HMBS ULBP3 RUFY2 CDCP2 MX1 EXOSC10 RGL1 FAM151B HPD PRDX4
DMC1 MPHOSPH8 AFAP1L2 CKLF ANKH PLCD4 ANKMY2 TMEM169 GMNN MKNK1 REEP3 MADD RCOR1 BACH1 NUBP1 CKLF-CMTM1 TSLIG1 PSMD9 NFAT5 SLC35F5 RNASEK-C17orf49 SLC11A2 WBP1L SPATA9 CAMTA1
C1QL3 FHL2 CENPK IFT25 MIR1915HG PDCL3 MYBPC3 SERTAD2 AGFG1 FOXC1 RAB41 STX12 BCL2L15 MTRFR PHTF1 UBXN4 CASP9 ALDH3B1 RIT1 BCYRN1 DPF2 RPS6KA5 CSNK1E HSDL1 SCG5
REP15 HYLS1 SERPINB1 SMIM11 HERC5 HEATR3 APAF1 ARHGEF4 EMC4 SNX14 MGAT5B STXBP3 BKGD RHOBTB1 TUBGCP5 MAML2 DLGAP5 TDP1 PMCH DOCK4 ZNG1E SPRYD3 RGS2 CPEB4 SNTB2
ATL1 CGRRF1 CASP8AP2 ZC3HAV1 SEC11A ABCC3 AK9 C2orf76 IK GRIK1 EGLN3 ZNF346 PLEKHA2 ATP6V1E1 GMDS STIP1 CTR9 TFB1M TMEM18 C2CD2 TEC DMXL2 MST1P2 HELLS MORF4L1
VPS26A TSG101 LIN7C ITGB5 EIF2AK2 MED17 ATP5MG PEG10 C12orf57 CRIP1 CEP126 OPTN PMAIP1 BRK1 CCDC25 MRPL22 PPP1R11 CBR1 PTP4A1 PIGP PRC1-AS1 FBH1 KIFC3 WDR76 TMEM218
EPB41L5 TCF25 IFIT5 H2BC15 MLST8 DHRSX HLA-H LMBRD1 DNAJC17 TAS2R20 USP18 CALM3 AAMDC MIA2 TOP2A PPFIBP1 TNFSF12 LDHA UIMC1 PDZD2 NDRG3 ARRB1 PRR4 ANXA1 CHUK
ZC3H12A ATMIN HECTD2 PPP5D1P PSMD14 TRAPPC13 MLKL CCDC125 SEPTIN10 MAML3 ZKSCAN4 MYO5A EFCAB11 HINT3 RPP30 CTSL KIF4B PPIC GRAMD2B PIERCE2 FBXO36 NACA2 UFC1 RNF5 AIDA
ACOT13 ODF2L SNORD36C ASB3 COL5A2 SRXN1 KIAA1191 MRPL49 TMEM59 PSME1 MIR4263 DRAM1 COA1 CPSF2 DIPK1A AHCYL1 USP37 MKNK1-AS1 RBM47 NOSTRIN LOC654841 NUAK2 TSKU NRG4 PRKCH
GPR75-ASB3 BTRC TMSB10 FEZ2 SAR1B FANCM RACGAP1 HTATIP2 CCDC192 QNG1 MRPL42P5 CCDC81 RPL7L1 GTF3C3 CHP1 THSD4 ANXA7 GSTM4 USB1 TWF1 TANK TPD52L1 LYRM2 FIBP ATP6V0E1
CPD IAH1 BZW1 SLC25A27 CNPY2 SRRM2-AS1 CLIP4 BMP4 DNTTIP2 NFU1 CDKN3 CAMK1D ZNF395 LOC100506985 DNAJC15 DNAJC8 FBXL4 ELP3 WDSUB1 SHC1 WDR38 EID3 RBM45 H2AC13 MOV10

Low expression (796):
AOC2, LOC100272217, LSM14B, CHMP2B, LINC01061, CHKB-DT, MTG2, MOCS3, TUG1, MIR4453HG, GMEB2, ARFGAP1, ILF3-DT, NOXRED1, RMP64, GID8, ZNF317, LOC220729, KRABD2, TXNRD2, DIDO1, EP300, PIK3R4, STX16, IPO5,
FEM1A, RALGAPB, DUSP8, TMPRSS9, TCFL5, MIPEPP3, SNORA71B, C1orf220, RAB7A, OXSM, CATSPER2, SPATA2, HPS4, ZBED4, LOC100507131, CCT6B, YTHDF1, ZXDC, ELL, MSL2, PARL, PRPF6, ZNF561, LOH12CR2, POLR3H,
LOC100506476, CARS2, SLC33A1, LOC171391, UPF1, ZNF561-AS1, ZC3H12B, ARHGEF9, PCMTD2, ARHGAP30, SLC25A34, SENP5, TEF, TIMM44, CFAP210, LOC257396, VWCE, ZNRF2P2, SNORA25, OAZ1, DNTTIP1, NCBP2AS2, C20orf204, TRAPPC5, TSC22D2,
LRRC46, CIPC, FLJ41757, CKMT2, OGFRP1, TP53RK, DYRK2, LOC100652972, NCBP2, DOHH, GSK3B, TNPO2, HELZ, PARD6G-AS1, GFM1, DHX35, SEC31A, LOC100507599, LOC730081, SLMO2-ATP5E, SNHG11, UCKL1, EIF2B5, HOMER1, PTPRG,
KDM6B, TASP1, RBM15B, DYNLT2, UBP1, NUDT18, EP400P1, ACO2, SERP1, LAG3, SBF1, NAA50, TNK2, DNAJC3-DT, ZNF148, NFIX, TNK2-AS1, RPS21, ZNF812P, VWA5B2, SLC37A2, GTPBP8, RAE1, ZSCAN30, MIR4746,
LMTK1, LOC100128288, DNAJC5, OPA1, TINCR, KLHL18, TTPAL, WAC-AS1, SEC24B-AS1, CRLF1, CHD6, ASPHD2, ARFGEF2, LOC100129917, MED22, HOOK2, MAP1S, ATP13A3, BMP2K, LIG4, MIR3682, CASC2, DNAH7, PPAN, PPAN-P2RY11,
TAF4, MIR3176, CPOX, UCKL1-AS1, NAT9, OSBPL2, USP46-DT, ECSIT, UBXN6, FAM47E, ZNF708, POPDC2, ATG3, NCOA5, HK2, NACC1, CCDC191, GMPS, LOC100506596, DPM1, ZNF266, GTF2F1, ARFRP1, SRSF6, CHURC1-FNTB,
SMARCA4, SRPK3, PARD6G, LSG1, LOC100291105, MYNN, PCDH12, MIEF1, MIR3934, CHD4, BRF2, LOC90834, RNMT, SLC25A36, TRMT44, TTYH1, COG1, SNHG17, ZSWIM1, LOC100288842, KAT14, PSMA7, HEMK1, CCDC154, GCDH,
CLMN, TIMMDC1, DAPK3, SNORA60, MIR17HG, PCLO, SDAD1, TBC1D23, SNORA24, DCAF5, CELF3, MAP2K7, ADNP, USP38, ORMDL3, ALG11, RBM38, RTF2, GNAS, CTSO, ZNF562, GATAD2A, FARSA, ZNG1A, SCARNA15,
LOC100507258, KCTD12, TOMM70, LOC100133039, OGFR, TBXAS1, UBA5, HSPA12B, GALNT7, PES1, LONP1, RNF126, CHIC2, FAM86HP, AMER1, CRYGS, MAEA, FLRT1, ESR2, XAB2, ANK3, GAB1, RNF114, U2SURP, BICDL3P,
BNIPL, EEFSEC, IGDCC4, ACTR8, SAP25, SNHG20, MIMS1, ANKLE2, WIZ, DQX1, LINC00539, CACTIN-AS1, POLRMT, AQP1, SLC39A3, SNORA62, SLC35A5, RPL22L1, SNORA23, AANAT, NOAZFP, PRELID3B, NDUFB5, IVD, NAA30,
SGTA, SIPA1L1, STX16-NPEPL1, MALINC1, SLC35H1, COX19, HAGHL, CATSPER2P1, LOC100506606, DCUN1D2, ELOF1, MIR637, C19orf44, ATP2C1, PUS1, DNAJB11, RIOX2, QTRT2, VTI1B, KAT6A, ALKBH7, MIR1181, ATP5F1E, FTCD, FAAP100,
LETM1, MYLK-AS1, CTNNBL1, LOC338667, QRICH2, GGA3, CACTIN, TBCK, UMPS, BMS1P20, GZF1, PEDS1-UBE2V1, ZFP41, TCF20, PAM, COLQ, CD47, GYG1, RB1, TRABD, ASTE1, VAPB, RAF1, CSF1R, ZBED11,
UBOX5-AS1, DHX36, MRPL3, TTI1, EIF3G, KANK3, GSDMB, YDJC, TBL1XR1, FBRSL1, NAGPA-AS1, CLUL1, PAN3-AS1, ZNF132, RPP14, TMEM260, C8orf82, SURF6, OXSR1, SCART1, PPIL2, GAPDHS, SSR3, TMED10P1, RABL2A,
ZNF578, CCNL1, MIR3153, PODNL1, SCO2, LZTS3, ZNF197, UBE2V1, BRD1, ZNF696, FBXL6, ZNF789, SNORD110, SPATA17, MICALL1, NT5DC2, SEMA6A, NDUFB7, CTNNB1, ZNF154, MRPL4, UNC119B, LOC100506321, B4GALNT3, CRTC1,
GMPPB, COL27A1, ACTL6A, ZNF564, YWHAH-AS1, TIMM29, TOP3B, SDCBP2-AS1, USP36, RPN1, PLCB1, RTN4RL2, FBXL12, SSBP4, NXT1, COBLL1, LOC653712, SOWAHD, MCAT, MIR4292, PRR7, MIR106B, B3GNT2, FZR1, CEP83-DT,
ZFYVE26, UTP3, DNLZ, DNAH3, ZHX3, DNAH12, PCGF3, GTF2E1, FTCDNL1, AP5M1, CARM1, MATN1, RBM26-AS1, ZDHHC3, GLI1, BLCAP, TFIP11, SNORA9, RYBP, LOC100653061, SNORA71C, ITGB8, NR2F1, LSM7, NFATC2,
GPATCH2L, TTC21A, CSTF1, MAX, NMD3, WASH2P, PIAS4, HIC1, ATR, DCAF4L1, ATP6V1E2, ASCC2, DCAF16, PLCH2, HCST, SSPOP, ALDH1B1, DUS3L, SYT2, PI4KAP1, MXRA8, LOC100132731, SLC13A4, MCL1, CDKN2AIP,
RRP7BP, NELFCD, JMJD4, CDK8, GCSAM, AKAP1, MIRLET7D, AP3D1, SNORD5, SNORD139, PET117, ZNF610, SLC25A38, ZNF780B, SS18L1, MIDEAS, DZIP3, SNORD14A, KHSRP, LOC646778, LOC100130093, LOC100507487, YJU2, ACOT8, TSEN15,
CEL, ZNF619, AREL1, PIK3IP1, D2HGDH, MAVS, MRPS26, SLC25A23, GBA2, MRPS25, MIR324, ZNF557, PIP5K1C, SRRD, SLC51A, TMCC3, UQCRFS1, SLC25A51, SRPRB, SOCS5, SCD5, CHMP6, ZGPAT, ACTL10, MIR4743,
TET2, SLC25A29, NR3C2, GADD45GIP1, CC2D1A, DANCR, ZNF133, TRNT1, ATP11B, PPARGC1B, DDX27, IFT57, ABCF3, IMPDH2, SNORA63, CDK14, ZCCHC3, CTDP1, PIM3, WASHC1, TMPPE, ZBTB11-AS1, RAD54L2, LOC100093631, NSG1,
CCDC12, UBA52, ELAPOR2, MAP7D3, MGC15705, BST1, PCDHGA10, ZNF343, DVL3, RNF185, CTBP1-DT, TRIP6, DNAJC13, MAPKAPK3, PELI3, MB21D2, ZNF177, ASH1L-AS1, NUDT16, MIF, UVSSA, REX1BD, JUN, MFAP4, RBCK1,
SNORA4, ARHGEF18, TRMT10C, MYBL2, CTXN1, ZNF485, NFX1, TRMU, MIR4271, ZNF791, XPO4, ZNF827, TEKTIP1, CREB1, FMNL3, TUSC2, RPRD1B, FCRLB, UBOX5, PLEKHJ1, TNFRSF25, UNC5CL, PPP6R2, MYLK, KREMEN2,
TLL2, RPS6KL1, NFIB, USP27X-DT, PCDHGB2, BAHD1, MIF-AS1, MLLT1, TMEM131L, POLR2B, ARID5A, VGLL4, PISD, SNHG8, ZNF121, YLPM1, NR2C2, PCDHGA6, VCF1, PROCA1, SHOX2, ELMO2, RNF7, ZNF337, AHSA1,
PCDHGB3, KPNA4, SIRPB2, ARMC8, VILL, PPP1R16A, MIR3653, ANP32AP1, EP400, LOC644656, ELMOD2, PCDHGA1, LTB4R2, SNORA6, LEKR1, TSEN2, WDR82, LMLN, PCDHGA5, THBS4, RCOR2, MARCHF1, TFDP1, ITGAM, PCDHGA11,
DCUN1D1, GTPBP3, LIMK2, PGS1, NEURL2, PIK3R2, ZSCAN5B, MUSTN1, WNK4, APBA3, ZNF101, CHCHD6, TPRN, PCDHGB7, TOB2, LOC100270804, TOMM22, SNORA70, AKAP19, NECTIN1, PCNX1, MFN1, TET3, NGLY1, PCDHGA4,
ZNF554, SMIM5, SFSWAP, MIRLET7BHG, KDM4B, LYG2, PCDHGB6, ASB16-AS1, NDUFA6-DT, PCDHGA9, SCAP, CSNK1D, RHOQ, PCDHGB1, PTPRN, YEATS2, WDR48, NIM1K, HLA-L, SNORD125, HTT, MIR423, ALOX12, UTP14C, CCDC71,
ARMC6, GORASP1, BAIAP2L2, PELI1, OBI1, PCDHGA12, PCDHGA2, PTRH1, TMEM129, SAMD15, RBAK-RBAKDN, SNORD20, LRIG1, ZNF324, ATP11C, CSNK2A1, ADGRL1, KLF7, ASB16, ZNF493, TIMM13, ATP13A1, PYCR3, PCDHGA3, UBE2O,
DPY19L2P3, APH1A, DCUN1D4, CDC37, DUSP7, TOMM40L, DDX49, SERPINE3, DDR2, PRKCD, RAB6B, CASS4, INPP5B, ABCC5, PCDHGC5, MRGBP, SPECC1L, PCDHGC4, WDR5B, KCNMB3, MAN2B1, SEC62, LRCH3, RAVER1, MFSD11,
PCDHGA7, HNRNPA0, FAM117A, TGFBR1, AKAP8, GNAT2, TMTC4, ZNF623, YWHAB, SNORD43, ZNF639, STAG1, FCER1G, ZNF12, POTEF, ADCY10P1, CRBN, ANKRD53, RNF2, SLC15A2, PGAM2, LOC100506486, NDUFAF8, MPV17L2, TMEM8B,
LOC100289230, PSTPIP1, CLUH, TAF7, DOK3, MYOM1, LINC02878, ACTR5, COMT, KIF21B, ZNF335, MYH3, CRLS1, SIN3B, CAMK2N2, PLIN4, LOC100128653, LOC646999, STAU1, SOAT2, NXPH4, SUN2, FAM110A, PCDHGB5, CCDC157,
TFEB, NCAPH2, C1orf74, IFT43, JRK, ZNF324B, ZNF506, MMP19, SLC4A1, KCNJ5-AS1, TOX4, OXNAD1, SPICE1, HAUS6, LOC100506235, TSNARE1, ARIH2, ZFP64, SNORA3B, DAAM1, NEB

Set: HCC-15
